# GTEx SalivaryGland 20-29 vs 30-39

Organism: Homo sapiens
Source: Enrichr library GTEx Aging Signatures 2021
Set type: genes differentially expressed between older and younger samples
Resource: https://gtexportal.org/

Up-regulated or higher (250):
LYZL2, KLK1, STATH, KIAA2012, LINC02532, TFF3, LINC01518, LINC00589, OPRPN, RPSAP7, MTA3P1, LOC359819, CYP1A1, LRRC31, PSG8-AS1, AZGP1P2, CEP41, OCSTAMP, RPS4XP5, RXFP2, RNU6-1065P, PRR4, B3GALT1-AS1, SRARP, USP32P2,
ABCC12, MIR124-1HG, CLDN6, TUBB4BP2, SCGB3A1, PKNOX2-DT, MPV17L, ZNF534, SLC5A1, LINC02712, PPP1R1B, CRISP1, AQP5, SPATA31C1, NAT8B, GABRG3, MPO, CYP2F1, SMIM33, NXPH1, LOC100420298, PIGR, PRICKLE2-AS3, ATP12A, HNF1A,
SLC37A2, PORCN-DT, SERTM1, RNASE8, CAMP, SYCP1, LINC01625, BPIFB1, PRSS21, ADCY8, RD3, RN7SL187P, NPAP1, LDLRAD4-AS1, SRGAP3-AS4, PIP, KCNB2, GNAS, NUTM2E, FAM106A, FMR1NB, BPIFA1, LINC02844, LOC100506422, FAM177B,
RNU6-9, LINC02667, ENPP7P14, AZGP1P1, LOC100422022, CTNNA1-AS1, LINC00543, CRISP3, ASNSP3, RPL26P29, REG4, LINC02458, LINC02055, EIF1P4, ZDHHC19, PRSS30P, LOC100129175, CPLX3, RPSAP72, C6orf58, LOC102724908, CFAP99, SOX1, SEMG1, ORM1,
ERI3-IT1, CCDC15, PTH2R, SPDEF, MUC7, CHRNA9, SLC13A2, PPP1R17, KAT7P1, KCNG4, LINC01068, RN7SL2, AGAP1-IT1, ENTPD8, TBC1D3L, KEL, LINC01913, PPIAP30, ANGPTL5, APOF, RAD51B, CDH12, RGSL1, CBY2, PCOTH,
RNU1-151P, WIF1, FAM3D, SMR3A, NAA11, UNC5D, IGLON5, SPINK14, CHRM3-AS1, HNRNPKP3, ASAH2, SCGB2A2, CHL1-AS1, DCT, SMG1P4, LOC101927020, LOC100505851, TFF1, TBX10, PSG4, PCDHA9, RN7SL706P, KIR3DL2, GPR45, LINC01250,
RBMY2FP, ZNRF3-AS1, BPIFB2, C2CD4A, LOC100996385, SLC1A2, B3GNT6, C1orf87, SMR3B, TMEM253, LINC00311, LEP, VSIG10L, LINC02473, PANX3, OR10A6, LACRT, FAM240A, LOC100128334, CFAP44-AS1, AGFG2, ODAM, LOC101929457, LRRC26, CTAGE9,
HMGCS2, LOC100506682, KCNA4, CXXC5-AS1, STAT4-AS1, STOML3, WHSC1L2P, LRRIQ4, MUC5B, AACSP1, OR7E47P, CPB2, SLPI, ZG16B, CABS1, CES1P1, OR7E35P, TAFA1, IL21R-AS1, RN7SL803P, PURPL, GP2, RN7SL3, RNU4-2, PRR27,
MAP3K19, FCGBP, KCNG3, KC6, CYP3A7, C18orf15, ASTN1, LOC100128325, TTC39C-AS1, SPINK8, DNASE2B, DMBT1, LINC02579, LOC646588, PRB2, LINC00330, LINC00348, LPO, LINC01829, LINC00501, NSRP1P1, CA10, LMAN1L, RHD, LINC02160,
RPL21P83, HNRNPMP1, TESC, PRKAR1AP1, TMEM229A, NPY2R, TCN1, LYZ, ELOCP31, LINC02611, LINC00616, CES5A, LCN8, BPIFB6, LINC01844, GSTT2, TENT5A, ITIH6, MTCO2P11, GGTA1, F5, RNPC3P1, MUC19, LOC100533631, LOC102724560

Down-regulated or lower (250):
GPR15LG, MYOT, KRT24, ATG9B, CLLU1, LOC101927745, CTNNA3, FLNC, ACAN, DLGAP5, KCNA7, PAX7, PPDPFL, PPP1R3A, DEFB4A, LOC102724594, CKM, UNC45B, KRT31, XIRP1, TRIM55, LINC02487, MRLN, ALOX12B, SPRR2F,
MYF6, SCEL, TUBB3, SERPINB3, ADGRF4, SPRR1A, ACTA1, TMPRSS11BNL, NKX2-5, MYLK3, MYH7, KLHL40, POPDC3, IGFL1, LYPD1, SDR9C7, IL36RN, PYGM, KRT13, SOHLH2, AGBL1, STAC3, CACNA1S, COX6A2, WNT2,
MYL1, AADACL2, IL12A-AS1, ASB11, GSTM1, IHH, LY6D, LINC01606, NMRK2, NT5DC4, SLC36A2, TNNI2, HJV, LMOD2, FOLR3, PLAC1, E2F8, PPP1R14C, TTN, LINC01142, SYPL2, UICLM, MYH6, FETUB, KERA,
CHRNA1, E2F7, FN1, TNNC1, MYF5, ACTC1, SIK1, ACTN3, MYOZ1, SACK1A, NR0B1, RPL3L, ZFP57, CLCN1, MYOD1, APOBEC2, TMPRSS11B, MAB21L4, MYL2, LYPD2, STRIT1, KRT4, ITLN2, KRT6C, TRIM63,
TRIM54, FCGR3B, NRAP, ABRA, STYXL2, CAVIN4, KRTAP2-3, SLN, NEB, TNNT1, C4orf54, ANKRD1, GDF3, KRT3, OR2W3, FBXO40, IP6K3, CRNN, DUSP13B, DCSTAMP, SMTNL2, SERPINB7, MYH4, SPTB, INHBC,
DES, KLHL30, OTOP3, MLIP, KRTDAP, S100A8, TRIM72, ASB15, MYLK2, LOC105378231, CPXM1, GSDMA, SERPINB13, GPR78, LOC105375519, SERPINB4, CCK, KLHL41, SPRR2G, ALPK2, ADGRF2P, SPP1, MIR1-1HG, KRT18P48, ANKRD33,
NEK2, LCE3D, TNNI1, LRRC14B, SPRR2A, LRRC15, SERPINA6, NTS, TOP2A, SPRR2E, LINC02593, TNNT3, TBC1D3D, MMADHC-DT, GDF6, TM4SF4, MYL11, CASQ2, TMPRSS11F, MYBPC2, HJURP, ZNF365, ADAMTS14, CACNG1, SMYD1,
RRM2, LOC105372412, PITX3, TNF, SPRR1B, HSPB3, PGLYRP4, HLA-DQB2, LINC01060, KRT16P6, PPP1R27, ITIH3, PIMREG, ARPP21, MKI67, ASB10, NWD2, SBSN, ABCA4, VGLL2, MMP23B, TMPRSS11A, LRRC77P, MYH2, SPRR3,
MYOG, MYH1, IL36B, LGALS7, GBP6, SLURP1, C10orf71, KRT78, TNFSF9, SPINK7, CCR3, MYPN, CEP55, MYBPH, KRT6A, MAFA, PSORS1C2, LOC105373780, PGLYRP3, SLC35F4, ACTN2, ULBP2, PLAU, CDH15, MYO18B,
NPPC, TNNC2, CDH16, KIF20A, IVL, SYNPO2L, UPK1A, KRT16P3, TGM3, CHRND, MIRLET7A1HG, CSRP3, RETN, DDN, PSG5, SLURP2, LGALS9B, USP32P1, NT5C1A, FABP3, LINC01638, TRDN, AXDND1, IL1RN, XIRP2
